Organism: Schizosaccharomyces pombe
Source: Gene Ontology annotations
Aspect: biological process
Evidence codes: IBA biological aspect of ancestor; IDA direct assay; IEA electronic annotation; ISO sequence orthology

Genes annotated directly (13):
- rpb5 (DNA-directed RNA polymerase subunit Rpb5): involved in, IDA PMID:33536435; IEA
- nuc1 (DNA-directed RNA polymerase I core subunit Nuc1): involved in, IDA PMID:33536435; IBA; IEA
- rpa43 (DNA-directed RNA polymerase I subunit Rpa43): involved in, IDA PMID:33536435; IEA
- rpb6 (DNA-directed RNA polymerase subunit Rpb6): involved in, IDA PMID:33536435; IEA
- rpc19 (DNA-directed RNA polymerase I and III subunit Rpc19): involved in, IDA PMID:33536435
- rpa2 (DNA-directed RNA polymerase I core subunit Rpa2): involved in, IDA PMID:33536435; IEA
- rpc40 (DNA-directed RNA polymerase I and III subunit Rpc40): involved in, IDA PMID:33536435; IEA
- rpa12 (DNA-directed RNA polymerase I core subunit Rpa12): involved in, IDA PMID:33536435
- rpb8 (DNA-directed RNA polymerase subunit Rpb8): involved in, IDA PMID:33536435
- rrn5 (RNA polymerase I upstream activation factor complex subunit Rrn5): involved in, IEA
- rpc10 (DNA-directed RNA polymerase subunit Rpc10): involved in, IDA PMID:33536435
- ker1 (DNA-directed RNA polymerase I complex subunit Ker1): involved in, IDA PMID:33536435
- rpb10 (DNA-directed RNA polymerase subunit Rpb10): involved in, IDA PMID:33536435

Genes annotated directly: involved in, IBA (4):
rrn11 rrn6 rrn7 spp27

Shown not to apply (2):
- ani1 (FKBP-type peptidyl-prolyl cis-trans isomerase): involved in, IDA PMID:36423630
- pol5 (DNA-directed DNA polymerase Pol5): involved in, ISO PMID:31745560

Complexes and other annotated entities (1):
- DNA-directed RNA polymerase I complex: involved in, IDA PMID:33536435

GO term: nucleolar large rRNA transcription by RNA polymerase I
The synthesis of the large ribosomal RNA (rRNA) transcript which encodes several rRNAs, e.g. in mammals 28S, 18S and 5.8S, from a nuclear DNA template transcribed by RNA polymerase I.
Identifier: GO:0042790
Synonyms: transcription of nuclear large rRNA transcript from RNA polymerase I promoter; transcription of nuclear rRNA large Pol I transcript; transcription of nucleolar large rRNA by RNA polymerase I
Parent terms: is a transcription by RNA polymerase I; is a rRNA transcription
